ceramide transfer activity
Aspergillus nidulans FGSC A4, Gene Ontology annotations

Removes a ceramide from a membrane or a monolayer lipid particle, transports it through the aqueous phase while protected in a hydrophobic pocket, and brings it to an acceptor membrane or lipid particle.

Identifier: GO:0120017
Synonyms: ceramide carrier activity
Parent terms: is a sphingolipid transfer activity
Child terms with annotated genes: ceramide 1-phosphate transfer activity (1)
Aspect: molecular function
Evidence codes: IBA biological aspect of ancestor

Genes annotated directly (1):
- ANIA_05169 (uncharacterized protein): enables, IBA

Further genes annotated to more specific terms (1):
- ANIA_03147 (GLTP domain-containing protein)
